# cfa-miR-582

Organism: Canis lupus familiaris
Source: miRDB v6.0
Method: targets predicted by MirTarget, scored from 50 to 100; a score above 80 is most likely real

Predicted targets, score 80 to 90 (46):
- SLC35F6 (solute carrier family 35 member F6)
- SRSF12 (serine and arginine rich splicing factor 12)
- ACO2 (aconitase 2)
- PGAM1 (phosphoglycerate mutase 1)
- RIPOR2 (RHO family interacting cell polarization regulator 2)
- KPNA2 (karyopherin subunit alpha 2)
- CNST (consortin, connexin sorting protein)
- CHMP4B (charged multivesicular body protein 4B)
- TLR3 (toll like receptor 3)
- EIF2S2 (eukaryotic translation initiation factor 2 subunit beta)
- TAOK1 (TAO kinase 1)
- ZNF518A (zinc finger protein 518A)
- PMP22 (peripheral myelin protein 22)
- FAM91A1 (family with sequence similarity 91 member A1)
- TSR2 (TSR2 ribosome maturation factor)
- RAB9B (RAB9B, member RAS oncogene family)
- TMPO (thymopoietin)
- CSMD3 (CUB and Sushi multiple domains 3)
- NUFIP2 (nuclear FMR1 interacting protein 2)
- SLC39A8 (solute carrier family 39 member 8)
- BCLAF1 (BCL2 associated transcription factor 1)
- GRID2 (glutamate ionotropic receptor delta type subunit 2)
- BLOC1S5 (biogenesis of lysosomal organelles complex 1 subunit 5)
- ZBTB41 (zinc finger and BTB domain containing 41)
- GABPB1 (GA binding protein transcription factor subunit beta 1)
- JPH1 (junctophilin 1)
- AGR2 (anterior gradient 2, protein disulphide isomerase family member)
- EPC2 (enhancer of polycomb homolog 2)
- PDK1 (pyruvate dehydrogenase kinase 1)
- C18H7orf57 (chromosome 18 C7orf57 homolog)
- ARID4B (AT-rich interaction domain 4B)
- GHRH (growth hormone releasing hormone)
- ATRX (ATRX chromatin remodeler)
- CHFR (checkpoint with forkhead and ring finger domains)
- TBC1D25 (TBC1 domain family member 25)
- B4GALT1 (beta-1,4-galactosyltransferase 1)
- ZC3H6 (zinc finger CCCH-type containing 6)
- RUMY1 (regulator of UNG2 and MKLN1 interacting yippee protein 1)
- ZSCAN26 (zinc finger and SCAN domain containing 26)
- ASB7 (ankyrin repeat and SOCS box containing 7)
- ACTG1 (actin gamma 1)
- RD3L (RD3 like)
- REV1 (REV1 DNA directed polymerase)
- ROBO2 (roundabout guidance receptor 2)
- ZNF142 (zinc finger protein 142)
- FBXW11 (F-box and WD repeat domain containing 11)

Predicted targets, score 90 to 100 (16):
ELF1 HMGB3 MAPK8 TXNDC12 RMND5B PRKG1 ATL2 DYNC1LI1 JCHAIN TOP1 PISD SSBP2 CNTN1 TMEM225 MYLK TNFSF11

Transcript models since retired from RefSeq, score 80 or more (83):
XM_005639233, XM_014110512, XM_014118584, XM_014118587, XM_014106348, XM_014109736, XM_014107920, XM_014106525, XM_014109734, XM_005640086, XM_014113011, XM_005638403, XM_005636478, XM_014115135, XM_005641515, XM_005641516, XM_005624950, XM_535990, XM_014117399, XM_014110507, XM_014107922, XM_005639235, XM_014120185, XM_014111840, XM_014107998,
XM_005636065, XM_014108600, XM_535673, XM_005638758, XM_005622295, XM_014110506, XM_014118583, XM_545369, XM_005628649, XM_014110509, XM_543764, XM_531808, XM_014118586, XM_846737, XM_014110777, XM_005628831, XM_014118795, XM_014118665, XM_540020, XM_014113012, XM_848200, XM_014118582, XM_014106842, XM_014116884, XM_857256,
XM_014118796, XM_014116885, XM_014118585, XM_549041, XM_005625034, XM_014109733, XM_014107923, XM_014110510, XM_014109735, XM_541303, XM_005631982, XM_014118794, XM_014108899, XM_005635254, XM_014110508, XM_014118142, XM_014113200, XM_005629967, XM_857191, XM_005640088, XM_005626314, XM_005641946, XM_005638402, XM_005628587, XM_005635253,
XM_005628830, XM_005626020, XM_005638027, XM_859382, XM_014119229, XM_014118588, XM_014111841, XM_539791
